SIM1 (SIM bHLH transcription factor 1)
Homo sapiens, ChEA3 tissue library, muscle

Content: genes co-expressed with the factor in samples of this tissue

Co-expressed genes (300):
PTPN4, ATP8A1, SLCO5A1, B3GALNT2, USF3, PPP1R3A, PRKAA2, ANO5, SPPL2A, SLC8A3, AGBL1, ZBTB44, PPP2R3A, KIF1B, RMND5A, HERC1, PCMTD1, KLHL24, FBXW7, ROCK2, CDKAL1, USP24, UBR2, USP47, DPP8,
SIX4, IKZF2, USP13, FYTTD1, SOS2, FSD1L, SP4, RNF144B, PPM1A, ESR1, TNKS2, UBE3A, KPNA4, AC096949.1, KLHL31, HECTD1, PYGO1, FGGY, APPL1, FBXO40, NR1D2, ABCB4, SAR1B, CLASP2, RBL1,
PCM1, MYPN, ZYG11B, TOGARAM1, TDRD3, AOPEP, ZNF680, UBR3, NEK10, TXLNB, TMEM38B, DDI2, NEU3, EGF, NR3C2, EXOC6, CEP85L, NEB, ADRB2, ITGB6, PDE4DIP, MRPS30, DYRK1A, RNF115, CEP350,
VWA8, VPS13A, ZXDA, SNX13, SLC49A4, TBX15, JAK2, ENDOD1, MIA2, RP11-18B3.3, PLCL2, BRD10, USP15, FAABTP, LMOD2, MAP2K6, KIAA0232, MED13, ATG14, ZNF41, PPARA, ZNF106, N4BP2L2, C14orf39, RPS6KA3,
TPM3, ANKAR, SALL4P7, RP11-766F14.2, PATJ, CMYA5, NRAP, VEZT, ENAM, SFMBT1, USP38, KLHL41, F8, USP25, AC013461.1, TCP11L2, NAA50, FAM13C, RP11-18B3.2, CUL5, KBTBD2, GREB1L, UNC13B, ASB11, CLASP1,
HIPK3, GCFC2, KALRN, WDR7, ZFX, USO1, IBTK, AKAP6, HS3ST5, TMEM131L, PKD2L2, ZC3H6, CFL2, ASB14, NPHP1, FAM185A, ZNF17, SGCD, SRMP2, PRKG1, MPP7, PTPRQ, DMD, SSH2, PDLIM3,
CH17-472G23.4, KIAA0408, ETFBKMT, SLC7A2, ARHGEF6, MBNL1, MEF2C, ACOX1, NXPE3, FHIP1A, RP11-259P15.4, FEZ2, HOMER2, AGTPBP1, LIMCH1, MYOM2, ZNF33A, CACNA2D1, ZFP3, ZC3H12C, TTC21B, CAVIN4, PIAS2, PTGR3, PCBD2,
CIPC, REV1, KAT2B, AKAP9, OTUD7B, CCDC39, ARK2N, ZBTB20, PDE7A, SOX6, ZNF790, AMY2B, GOLGA4, PHTF2, CLIP1, ZNF780B, SYNJ2BP, FILIP1L, NDUFS1, KCNJ2, ATG2B, UBXN2A, TMEM170B, ENPP5, CA3,
ZFYVE9, PPM1L, SLC20A2, EYA4, BICRAL, RALGAPA1, BEST3, XIRP2, DENND2C, ZNF25, LRRC2, IDE, CCSER2, RASGRP3, TSPYL6, ADAM20, TMCC1, APC, TTN, GPBP1L1, RP11-795J1.2, OXNAD1, GUF1, PPP3CC, RP11-345K20.2,
RALGAPA2, MTPAP, FRY, PSME4, FXR1, ARMC8, DPH6, RIF1, NAA30, ZNF252P, PEX13, TRIM72, MYL12A, TATDN2P3, DENND1B, CPEB3, VPS13D, PAIP2B, KANSL1L, PPP1R1C, MTMR10, HFM1, MYOT, ADCY2, OMA1,
ZNF181, EXOC4, GIGYF2, ZBTB43, AMFR, TULP4, COX15, LRRC30, MTMR3, COL4A3, STON2, SMAD4, METTL25, FBXO34, FOXN3, MYOM3, PRKCQ, LNPEP, PALMD, BOLL, CLPX, SLC9A2, SLC16A10, UBN2, BKGD,
MYBPC1, LMOD3, BMP2KL, KTN1, ATP8A2P2, ZNF573, UTP11, XPO4, CEP68, ECPAS, ATP1A2, KLHL8, PLA2G4C, FBXO3, MKRN5P, ZNF91, FGD4, ELK4, ELF2, DTNA, GPD1L, KLHL27, ZNF772, ZNF510, ABCA5
